Organism: Homo sapiens
Source: Enrichr library DepMap CRISPR GeneDependency CellLines 2023
Set type: genes whose CRISPR knockout reduces the fitness of a cancer cell line
Resource: https://depmap.org/

Genes (246):
ACACA, ACSL3, ACSL4, AGPAT2, AKIRIN1, ALG12, ALG5, ALKBH5, ANKRD35, ANXA8L1, AP3B1, APC, APH1A, AQP7, ARHGAP11A, ARHGAP27, ARHGEF25, ARPP19, ART1, BAP1, BET1, BLTP2, BRAT1, C18ORF21, C19orf25,
C1QBP, CARM1, CASC3, CBX1, CCDC12, CCDC144A, CCDC43, CCDC85B, CDC42BPG, CDC50A, CDCA3, CDH24, CDK6, CEBPD, CHD1, CHTF18, CIAO2A, CLCC1, CNOT7, COG4, COXFA4, CSH2, CTDNEP1, CTSW, CUTA,
CYB561D1, CYB5B, DDA1, DDN, DICER1, DNAJA1, DNAJC13, DNM1, DOLK, DPM2, DPM3, DUSP3, DUXA, DYNC1LI2, EAF1, EDC4, EFNA3, ELMO2, EMC1, EMC4, ENSA, EXTL2, FAF2, FAM110D, FAR2,
FLII, FOSL1, GATAD2A, GCN1, GGNBP2, GJA3, GLTP, GMNN, GNAI2, GOLGA8N, GOT2, GZMH, H1-2, H2BC3, HAPSTR1, HEATR3, HEXIM1, HJV, HMGN1, HNRNPR, HOXD13, IER3IP1, ILK, INTS10, INTS13,
INTS15, IQCC, ISCA1, KAT2A, KDSR, KIAA1143, KIF14, KIF18B, KIF22, KLF16, KNTC1, KRAS, KRTAP4-3, LCE3A, LEMD3, LGALS7B, LGALS9, LGALS9B, LGALS9C, LIG1, LLGL1, LMNA, LNPEP, LYPLA1, MAPRE1,
MARCHF5, MARK2, MATN1, MDM2, MIEF2, MINDY2, MRPS18B, MT1G, MT2A, MTMR4, MYO15A, NAA40, NASP, NCOA4, NDE1, NDUFA2, NFRKB, NONO, NPB, NUDT16L1, NXT1, OR1D5, OR4C46, OR4K1, OR9G1,
OS9, OVGP1, PARN, PCNX3, PDS5A, PHF12, PIGL, POLR1G, PPP1R3E, PSMB11, PSMG1, PTK2, RAC3, RBM12, RCOR1, RDH5, REC8, RELA, RGP1, RHOA, RMND5A, RPP25L, RRAGA, RRAGC, SAC3D1,
SAP130, SCFD2, SCNM1, SCYL1, SELENOH, SEPTIN9, SETDB1, SFN, SIGLEC11, SLC25A28, SLC39A10, SLC47A2, SLC4A5, SMCR8, SMG8, SNRNP48, SNX32, SPAG9, SPCS1, SPMAP1, SPNS1, SPTSSA, SREBF1, SSR2, STAMBP,
STAT5A, STRIP1, SVBP, TAF6L, TBC1D10C, TBC1D28, TEAD1, TEDC2, TIPE2, TMCO6, TMOD4, TOX4, TPM4, TSC22D2, TTC22, TUBB4B, TUBG2, TWF1, UBA5, UBAP2L, UBE2H, UBE2V2, UBIAD1, UFM1, USE1,
VCL, VCPIP1, VPS36, VPS4A, VPS54, WAC, WDR26, WDR48, WDR73, XKR7, XPO4, XRCC2, YAP1, YIF1A, ZFP36L1, ZFP36L2, ZNF217, ZNF511, ZNF593, ZNF687, ZNRD2

Gene list: NCI-H2052
